Organism: Danio rerio
Source: Gene Ontology annotations
Aspect: biological process
Evidence codes: IBA biological aspect of ancestor; IEA electronic annotation

Genes annotated directly (1):
- slc50a1 (solute carrier family 50 member 1): involved in, IBA

Genes annotated directly: involved in, IEA (7):
mfsd12a mfsd12b mfsd2aa mfsd2ab mfsd2al1 mfsd2al2 mfsd2b

Further genes annotated to more specific terms (25):
alms1 aqp10b aqp7 fdft1 slc23a1 slc23a2 slc2a10 slc2a11a slc2a11b slc2a12 slc2a13b slc2a15a slc2a1b slc2a1c slc2a3a slc2a3b slc2a5 slc2a6 slc2a9l1 slc2a9l2 slc45a1 slc45a4b slc5a10 slc5a9 slc60a2b

GO term: carbohydrate transport
The directed movement of carbohydrate into, out of or within a cell, or between cells, by means of some agent such as a transporter or pore. Carbohydrates are a group of organic compounds based of the general formula Cx(H2O)y.
Identifier: GO:0008643
Parent terms: is a transport
Child terms with annotated genes: oligosaccharide transport (1); carbohydrate transmembrane transport (25)
